# LINC01411

Organism: Homo sapiens
Source: Enrichr library lncHUB lncRNA Co-Expression
Set type: genes whose expression correlates most with the named gene across public RNA-seq samples
Resource: https://amp.pharm.mssm.edu/lnchub/

Genes (100):
PCDHGC5, SYS1-DBNDD2, SCG3, VXN, MFRP, B3GAT2, MAGI2, PCDHGA9, KIF5C, PPP2R2B, PCDHGA4, KCNJ9, FXYD6, GPM6B, TMPRSS5, SLC25A26, FRMPD3, BTBD17, PCDHGA8, PCDHGA7, PCDHGA2, GPR37L1, PCDHGA3, B3GAT1, ATAT1,
CMTM5, KLHL32, C1QTNF5, NRXN2, PCDHGB1, BRINP2, NIM1K, GRIK4, TMEM132B, IL17D, C1orf21, NTM, ARNT2, PCDHGB2, RHBDL3, GRIK2, FAM181B, TRIM3, CEND1, PCDHGA5, GRIA1, PCDHGA1, KCNC1, DCLK1, PCDHGC3,
RABEP1, TUBA3D, DBNDD2, ATP6V1G2, KIF21B, VPS26B, DRD3, SCRT1, PSD2, HRH3, ADARB2, GPR17, LRIG1, PDZD4, KCNJ10, STMN4, SH3GL2, DCLK2, PCDHGB7, PCDHGA11, GLRB, SERP2, FEZ1, PCDHGC4, CTNNA2,
PCDHGA10, MAPT, RAB41, CCNI2, TTC9B, PLEKHB1, ZBTB18, PCDHGA6, SCGB2A2, KCTD4, IQCK, PCDHGB3, PEA15, PAQR6, RND2, KCNJ11, DNER, PCDHGA12, ANKS1B, ACSL6, BCAS1, ELOVL5, PCDHGB6, MAP1B, RIT2
